# cellular response to heparin (GO:0071504)

Organism: Rattus norvegicus
Source: miEAA, GO Annotations indirect mature

microRNAs (1):
- rno-miR-101a-3p
